Organism: Homo sapiens
Source: singleCellBase
Tissue: Liver

Markers, PMID 30348985 (3):
- SOX9 (SRY-box transcription factor 9)
- EPCAM (epithelial cell adhesion molecule)
- KRT19 (keratin 19)

Markers, PMID 32181701 (10):
SOX9, SPP1, CDH11, PLPP2, SOX4, SLC2A1, CFTR, FGF1, EPCAM, LRP2

Markers, PMID 32505533 (3):
- ANXA4 (annexin A4)
- FYXD2
- TM4SF4 (transmembrane 4 L six family member 4)

Cell type: Cholangiocytes, Liver
Papers: Single cell RNA sequencing of Human liver reveals distinct intrahepatic macrophage populations | A Multi-Omics Approach to Liver Diseases:Integration of Single Nuclei Transcriptomics with Proteomics and HiCap Bulk Data in Human Liver | Single cell transcriptomic architecture and intercellular crosstalk of Human intrahepatic cholangiocarcinoma
